Gene list: cardiovascular diseases; inflammation
Species: Homo sapiens
Database: Harmonizome dataset GAD Gene-Disease Associations
Description: disease cluster belonging to disease group cardiovascular (Genetic Association Database)
Set type: disease
Association: gene-disease associations curated from genetic association studies
Measurement: genetic association by data aggregation from genome-wide association and other genetic association studies

Genes (11):
APOE CRP GHRL IFNG IL6 NOS3 PPARG PTGS2 SELP TNF UCP2
